# collateral sprouting (GO:0048668)

Organism: Rattus norvegicus
Source: miEAA, GO Annotations indirect mature

microRNAs (14):
- rno-let-7d-5p
- rno-miR-10b-5p
- rno-miR-124-3p
- rno-miR-134-5p
- rno-miR-141-3p
- rno-miR-192-5p
- rno-miR-200a-3p
- rno-miR-200b-3p
- rno-miR-200c-3p
- rno-miR-206-3p
- rno-miR-215
- rno-miR-376b-5p
- rno-miR-429
- rno-miR-9a-5p
